Steroid hormone receptor ERR (ESRR)
Therapeutic Target Database, successful target

Gene: ESRRA; ESRRB; ESRRG
Synonyms: Nuclear receptor subfamily 3 group B; NR3B; ERR
Class: Nuclear hormone receptor
Function: Intracellular receptors (typically cytoplasmic or nuclear). Initiates signal transduction for steroid hormones which lead to changes in gene expression over a time period of hours to days

Drugs by highest clinical status
Approved: Halobetasol Propionate (modulator); Desonide (modulator); Fluocinonide (modulator); Medrysone (modulator); Halcinonide (modulator); Amcinonide (modulator); Beclomethasone (modulator); Prednicarbate (modulator); Desoximetasone (modulator); Flumethasone Pivalate (modulator); Auranofin (modulator); Cortisone Acetate (modulator); Loteprednol Etabonate (modulator); Flurandrenolide (modulator)
Phase 3: IDP-122 (agonist)
Discontinued in Phase 2: Prednisolone sodium metazoate (modulator)
